Organism: Homo sapiens
Source: GenCC gene-disease validity submissions

Genes (1):
- JAK1 (Janus kinase 1): moderate (autosomal dominant, Ambry Genetics); definitive (autosomal dominant, ClinGen) PMID:8232552 PMID:23791841; strong (autosomal dominant, Labcorp Genetics (formerly Invitae)) PMID:18362173 PMID:27513193; strong (autosomal dominant, PanelApp Australia) PMID:28008925 PMID:28111307; 1 more

Disease: autoinflammation, immune dysregulation, and eosinophilia
Identifier: MONDO:0033558
